Organism: Rattus norvegicus
Source: Gene Ontology annotations
Aspect: biological process
Further genes annotated only to more specific terms: 1112
Evidence codes: IEA electronic annotation

Genes annotated directly: involved in, IEA (8):
Gdf11 Mecp2 Sema3a Sema3b Sema3d Sema3e Sema3g Sirt2

GO term: negative regulation of developmental process
Any process that stops, prevents or reduces the rate or extent of development, the biological process whose specific outcome is the progression of an organism over time from an initial condition (e.g. a zygote, or a young adult) to a later condition (e.g. a multicellular animal or an aged adult).
Identifier: GO:0051093
Synonyms: down regulation of developmental process; down-regulation of developmental process; downregulation of developmental process
Parent terms: is a negative regulation of biological process; is a regulation of developmental process
Regulates: negatively regulates developmental process
Child terms with annotated genes: negative regulation of germinal center formation (2); negative regulation of tolerance induction (2); negative regulation of Wnt signaling pathway involved in heart development (1); negative regulation of mitochondrial fusion (11); negative regulation of cell differentiation (813); negative regulation of epidermis development (17); negative regulation of isotype switching (4); negative regulation of embryonic development (2); negative regulation of retinal cell programmed cell death (3); negative regulation of muscle organ development (17); negative regulation of developmental growth (123); negative regulation of hair follicle development (6); negative regulation of nervous system development (173); negative regulation of blood vessel remodeling (3); negative regulation of epithelial cell proliferation involved in prostate gland development (7); negative regulation of dendritic spine development (19); negative regulation of cartilage development (33); negative regulation of biomineral tissue development (30); negative regulation of neuron projection regeneration (22); negative regulation of mesenchymal cell proliferation involved in ureter development (1); negative regulation of kidney development (3); negative regulation of mitochondrial fission (8); negative regulation of placenta blood vessel development (1); negative regulation of animal organ morphogenesis (3); negative regulation of pre-B cell receptor expression (1); negative regulation of neuron projection arborization (1); negative regulation of bone trabecula formation (4); negative regulation of cardiac chamber formation (1); negative regulation of vasculature development (167); negative regulation of lymphangiogenesis (3); negative regulation of muscle tissue development (16); negative regulation of stem cell population maintenance (5); negative regulation of bone development (4); negative regulation of adipose tissue development (9); negative regulation of thyroid gland epithelial cell proliferation (6); negative regulation of apoptotic process involved in development (6); negative regulation of vascular associated smooth muscle cell dedifferentiation (2); negative regulation of morphogenesis of an epithelium (8); negative regulation of gonad development (6); negative regulation of metanephric S-shaped body morphogenesis (1); negative regulation of metanephric comma-shaped body morphogenesis (1); negative regulation of dendrite development (12); negative regulation of branching morphogenesis of a nerve (4); negative regulation of synapse maturation (3); negative regulation of ovarian follicle development (2); negative regulation of mesoderm development (4); negative regulation of ectoderm development (4); negative regulation of lamellipodium morphogenesis (3); negative regulation of mesenchymal cell proliferation involved in lung development (2)
